Organism: Danio rerio
Source: Gene Ontology annotations
Aspect: biological process
Evidence codes: IBA biological aspect of ancestor

Genes annotated directly (2):
- arhgap24 (Rho GTPase activating protein 24): involved in, IBA
- si:ch211-247j9.1 (si:ch211-247j9.1): involved in, IBA

GO term: wound healing, spreading of epidermal cells
The migration of an epidermal cell along or through a wound gap that contributes to the reestablishment of a continuous epidermis.
Identifier: GO:0035313
Parent terms: is a wound healing, spreading of cells
